Gene set: Kringle
Organism: Homo sapiens
Source: Enrichr library Pfam InterPro Domains
Set type: genes whose proteins contain a domain or belong to a family
Resource: ftp://ftp.ebi.ac.uk/pub/databases/interpro/

Genes (15):
- KREMEN2 (kringle containing transmembrane protein 2)
- PRSS12 (serine protease 12)
- LPAL2 (lipoprotein(a) like 2 (pseudogene))
- PLG (plasminogen)
- PLAT (plasminogen activator, tissue type)
- HABP2 (hyaluronan binding protein 2)
- ROR2 (ROR family WNT receptor 2)
- ROR1 (ROR family WNT receptor 1)
- KREMEN1 (kringle containing transmembrane protein 1)
- HGF (hepatocyte growth factor)
- PLAU (plasminogen activator, urokinase)
- HGFAC (HGF activator)
- F2 (coagulation factor II, thrombin)
- IPR000001
- PIK3IP1 (phosphoinositide-3-kinase interacting protein 1)
